Gene list: PMC10363146-41598 2023 38681 MOESM1 ESM.pdf-446-ARID5A ARID5A
Species: Homo sapiens
Database: Enrichr library Rummagene transcription factors
Study: PMC10363146
Set type: gene sets mined from supplementary tables of open-access papers
Resource: https://rummagene.com/

Genes (25):
PLXNB3 CD44 S1PR2 NINJ2 SV2A SDK1 RASA3 C1RL PPRC1 PVR LMCD1 MYRF YWHAH C6 RELT ITK PCDHB14 ARHGAP15 TMEM156 MED17 TUBB6 MEI1 MAPK7 LATS2 RAB31
